Cannabis use
Homo sapiens, DisGeNET, curated associations

UMLS: C3160814
Class: Mental or Behavioral Dysfunction

Associated genes (6):
- COMT (catechol-O-methyltransferase): score 0.40; PSYGENET; 2 papers
- DRD4 (dopamine receptor D4): score 0.33; PSYGENET; 1 papers
- SLC6A4 (solute carrier family 6 member 4): score 0.33; PSYGENET; 1 papers
- CNR2 (cannabinoid receptor 2): score 0.31; PSYGENET; 1 papers
- GABRA2 (gamma-aminobutyric acid type A receptor subunit alpha2): score 0.31; PSYGENET; 1 papers
- ADGRL4 (adhesion G protein-coupled receptor L4): score 0.31; PSYGENET; 1 papers
